# PMC3203153-pone.0026502.s008.xls-Sheet1-Table S3 Down-regulated Genes In NSCLC Cancer Tissue Compared With The Adjacent Normal Tissue

Organism: Homo sapiens
Source: Enrichr library Rummagene signatures
Set type: gene sets mined from supplementary tables of open-access papers
Resource: https://rummagene.com/

Labelled down (1086):
SLC8B1 STOML3 ECRG4 FCN1 CDC42EP2 NTN4 TPP1 MAN2A2 LMOD3 IQCN PDLIM3 PRAM1 CYTH1 MAN2C1 DPYD DUSP3 RRAD WBP1L CFLAR TAPBPL PPARGC1B TYROBP RBPMS RENBP BCL3
LAMP3 CXCL12 ZMAT1 KIR2DS2 AUH TCF7L2 ADAMTS8 PZP ADAMTS1 MSRB3 NPEPL1 WFDC1 SORT1 ICAM1 IFNAR2 RASD1 IL10RA KIR2DP1 RMDN3 AP1M1 FMNL3 HLA-DOA GLRX CD300LF SLC27A1
PPP3CB SULT1A4 LHFPL2 ANXA4 NLRP1 RRM2B RGS16 CLK1 CYB561D2 FAM162B GRIK1 FCGR1A P3H2 RNPC3 ZKSCAN5 EXOC2 ELP1 DENND4C APOL2 APOL3 RASEF PLCXD3 PTAFR GBP1 SYT15B
CA4 MPPE1 CFC1B LGALS3 FTH1 TMEM100 NFKB2 KRTAP10-9 STAT5A RAP1A KRTAP10-6 ZFYVE16 RHOA CST3 KRTAP10-4 MFNG CTSO CIRBP C1QC S100A3 GNS ADCY4 ARHGAP18 CCNG1 SPART
ZMYM6 SPECC1L MICAL1 CANX DIAPH1 MYBPHL NTRK1 TNNC1 CCP110 KIR3DL3 IL15 GBF1 CPM CHST13 ARHGEF3 SCGB3A2 KIR2DL1 CTSH HLA-DRB1 KLHL28 RHOB HCK FAM90A2P TRIOBP KDM6B
ARHGAP45 SEMA3E FGD3 CD55 FAM229B KRTAP10-5 TXNDC11 STK10 MINDY1 KIR2DL5B OSR1 UPK3B ALOX5AP CDO1 TICAM2 TFPI2 MZF1 RASGRP2 TAPT1 SERPING1 FAM90A26 GZMH TDRD1 RIPOR1 PRR23C
PECAM1 HYDIN SGSM2 PKNOX2 FYCO1 SLIT3 TLR8 MTFR1L BCAP29 COL6A2 LAT2 ANAPC4 BCAR3 CYTH2 RALGDS GDF10 PRKCQ ENPP6 FCGR2A STOM CALHM2 LILRA2 ZFP3 BPGM NUMA1
HAS1 FES GRAMD2A ACVR2A NRBP2 GLIPR2 BBIP1 SERPINA1 GRIPAP1 SLCO2B1 GHDC SOCS3 LY86 CD151 ANKRD33 FAM90A13 TCEAL3 UGT2A2 ZNF780A LDLR NSMCE4A CD53 GP9 CAT CD14
SLC36A4 PRKCZ CXCL5 MAP3K8 WTIP NDUFA3 DICER1 TXNRD2 DYDC2 ID4 TMEM108 CFAP119 LPXN KRTAP10-10 TRIB1 MCL1 CX3CL1 JUN BLOC1S6 EFEMP2 FAM90A27P OBSL1 TSPAN4 OSCAR CYP4V2
PGM5 MID1IP1 HOXA5 RHOQ PHTF1 SLC2A3 POR SSH2 FAM149B1 PTGIS SAT1 TRIP10 DCN SCGB1A1 CYTH4 ARL6IP5 MAPK1IP1L TCF21 CLDN11 KIR2DL2 EVI5 FAS QDPR BPIFB1 TLN1
KRTAP10-11 MOSPD2 MXRA7 CCRL2 SLPI GCA ZFYVE1 TAGLN TMED5 TMEM87A KLF2 DDX17 CALCRL TAMALIN STAB1 TOGARAM2 SPATA6L IL7R AGPAT2 THBS1 SERPINF2 DENND5A EPDR1 HCST ODAD4
KLF6 GBP2 EVL TMEM74B SBNO2 SFTPA1 FRMD4A NR3C2 SLC11A1 TTC21A IRF1 AQP1 PRF1 AQP9 TMEM17 LST1 BBOF1 MCEMP1 HEBP1 ABHD14A AQP4 LRRC23 RBM25 FRMD3 TREM2
PLAUR HCFC2 RBSN PALMD FOLR1 ARHGAP42 CAST CLEC1A ITGA5 ABR ATP6V1B2 ITGB2 FOXD4L3 FAM90A14 LILRA4 FCGR3B SUSD1 CES1 GAB2 TRPV2 SNX2 PLA1A P2RY14 RNF122 SYT15
SH3BGRL CRTAC1 FAM90A17 ARHGEF10 HNRNPUL2 ARID5B RDX PLN RTN1 CCDC9B KIR3DL2 FIG4 CD74 GPR152 GADD45B ARHGEF17 IQSEC1 C5AR1 CLN5 EBF1 CREBL2 PILRB ITPR1 ADPRH RADIL
CYBA SETD3 XPA MNS1 STX8 ERGIC1 MYD88 LGALS9C PCYOX1 PHYHD1 LCN15 TNFSF12-TNFSF13 ST7 CFAP157 OGN IGFALS ZNF780B CTSD S1PR4 EIF4E3 NINJ2 MYO3B DAGLA LIFR CRIP1
SMAD6 ING3 CLN8 PIEZO2 CACNA1H USP47 WDR6 ACTG2 KRTAP10-8 ATG7 PITPNA ARSB SELENOP IGSF10 INF2 DZIP1L DNAI1 SYT11 LILRB2 TTLL3 CCDC170 NCF2 MT2A FOXD4L6 CORO7
FCGR1BP AKNA MYOZ3 CFAP410 DAB2 ANPEP HNRNPU HLA-DRA SP110 SORBS1 IFIT2 EML3 MYO9B ANXA3 WDR7 CACNA2D2 CFAP95 PHAX VAMP8 LENG8 RASL12 LRRFIP1 TMEM167B DNAH1 LEPROT
CFH BMP2 ELAPOR2 SLC7A7 WDR19 HK3 EFCC1 FCHO2 SPAG8 PTGFR DAPK1 NCKAP5L FAM90A23 ACE RAB20 MSR1 CRY2 FKBP14 SDCBP PKN3 TCEAL5 ANXA11 IGSF6 CH25H FAM90A15
PNRC2 RIPK3 CLYBL FLNC CSPG4 KHNYN TADA2B B2M TSC22D1 CYP27A1 IFT88 ZNF471 CLEC3B TIMP2 SERTAD1 CYP4X1 ASAH1 CFAP299 RCAN2 KLRD1 GIMAP4 HDAC8 CACFD1 ITGA8 SLF2
HIVEP1 VIM UTRN ECM2 SFTPA2 SDC4 FAM90A20 IRF8 RPS23 TM6SF1 HNRNPH3 KIR3DS1 TRIM13 COA8 PTPRU MAP3K14 PRKCE UIMC1 ZYX JUND PATL2 JDP2 CADM1 GSC2 SQOR
DOCK11 YWHAH AZI2 SIRPA CD44 KIAA0040 FAM90A9 TMEM207 SPEF1 ECD RUFY1 CCN5 SIRPD CD248 CYP4B1 MSN FAM90A24 S100A4 BBX ACP5 ZDHHC23 TNFRSF19 RSU1 AHCYL1 ULK4
QRFPR GJA4 UTP3 GYPC GLCCI1 NFKBIZ ZNF148 TMEM37 IMMP2L NDFIP1 PIAS1 SLC22A1 SRI ALDH3B1 IL1R1 SSH1 CERT1 EFEMP1 SYNC FOXD4 SH2B3 SUSD6 CACNA2D4 ZYG11B CTRC
LGALS9 FBXL13 TEKT2 ALDH2 TNFSF15 CSGALNACT1 KIR2DS5 CDV3 RNF145 PPOX FAM90A12 KIR2DL3 ADD1 FAM90A19 DUSP18 CD52 SPATA18 LIPN ACER3 CARMIL1 SMN1 NXF1 ANAPC2 SCARA5 FOXD4L5
APH1B MARCO NNMT MSRA CCDC191 SCAPER MXD4 SFTPB TPM2 FUCA2 CAMK1 ARL13B PTPN1 ZSWIM8 PHF11 ENPP4 FGR PROS1 ACCS UNC93B1 ILK SLC67A2 FCER1G STING1 LRRC32
GNAI2 SLC12A4 CAPN9 ZNFX1 AOC3 TM4SF1 GSTK1 VAPA RIMS3 INO80 PAN3 ZSWIM7 PSAP SNX30 FBXL5 TRIM8 DRAM2 ZC2HC1C PIGA ITPRIP CFAP91 DDX5 STX12 AK1 ABCA8
KIR2DS1 PRXL2C INPP5A ARMCX1 TJP3 ARRDC5 ZMIZ1 VASP ABCA9 FPR1 TBC1D2 VWA3A PRR23B ATP2B4 FAM13B DNASE1L3 ESYT2 CAPN3 DDR2 SHANK2 PLAGL1 MLKL MTMR14 SEC22C NKTR
LILRB5 UBA7 ROBO4 DNAJB12 CFC1 GATA2 ARAP1 OTUD4 MGST3 NOAZFP GZMB PARVG CCSER2 CCPG1 ATP9B FBLN1 GJC2 SLC43A2 SCNN1G CD300LG TLR5 SRSF5 VAT1 CCND3 LATS2
KIR2DL4 IL4R PLEKHH2 NLRP3 MGLL UBXN11 ROS1 MEF2D TRPC6 BRD2 GPSM3 FAM90A5 NR1H2 PPM1M CTDP1 CX3CR1 GLIS3 PLAC9 PRKAR1A MFAP4 C1QA FBP1 LILRA1 DYNLT2 ZMYND15
RAPGEF1 HACD1 RBPJ NR4A2 MYH11 FLVCR2 PLEKHB2 OLFML3 ATXN2 SH3TC1 S1PR1 KIR2DL5A DEPP1 SLC16A5 MOB3A RNF115 KIF13B FAM90A22 HLA-DRB3 NFATC1 MAP3K20 ARHGEF7 ZNF790 PMP22 RND1
FAM184A PLD3 PTGER4 SLC22A15 ARNT RGS11 DNAI3 TBXAS1 CTNNAL1 HSPB8 CYBB IL33R CFAP161 MRGPRF FAM90A8 RAB31 PPP4R4 IL18RAP CCDC92 ARIH2 CHRNA5 ADAMTSL3 CENATAC KIR3DL1 RGS5
PDE8B ATOX1 TSPAN32 LRP1 XRCC2 FILIP1 DNAAF1 LTA4H SLC23A2 TNFRSF14 BORCS7 AGTR1 OLR1 ZNF438 CRH AMN1 RASSF1 ABI3 IFFO1 KRTAP10-1 ZNF880 ICAM5 IL17RA NUPR1 HOXD1
PTGR2 CD4 KIR2DS3 LILRB1 SLAMF8 MFGE8 KNDC1 KANK2 C1QB CPEB3 STX11 SRSF6 FOXD4L4 RPL15 FOXF1 KDSR TRIM56 MPHOSPH8 HLA-DRB4 KMO SOX18 FAM90A7 LGI3 HHIP SRRM2
ANXA5 AXL FAM170B FOSB LITAF GIMAP1 GAB4 ENG CD83 DACT3 DPEP2 SDR16C5 HEXB ATF3 MAMLD1 SUCLG2 TINF2 MAN2B2 ADORA2A CLMP GBP3 YAF2 BCAM ABCA3 TRAK1
ZNF385B VASN PTPN12 IQGAP1 MYH9 ESR1 FAXDC2 VSIG4 SSPN PARP12 KCNE3 MAGI1 SLC46A2 PTPRM TMTC2 TCIRG1 PIK3C2B EXO5 KLF11 RSPH4A CTSS LYZ ATP6V0A1 CFD ALG13
DZIP3 NFIL3 CYB5R3 SAT2 SULT1A3 ICAM4 FLRT3 PPP1R12C PTH1R ARHGAP15 CAPSL TIPE3 PDE4B JAML SH3KBP1 PKIG IFT74 PRKCD CAVIN3 AHCYL2 SLC26A2 SPTAN1 CACNA2D1 MUSK KIR3DP1
MT1X SLC22A3 FIS1 CCDC69 UFM1 SERPINA3 PPM1K HSD3B7 BRI3 ASTE1 ANKRD28 RSPO2 GGA2 FAM110D YLPM1 CELF2 PTGS2 OGT CD37 PRR23A CLIP2 REEP1 HSPA12B PKHD1L1 C1QTNF1
LRRC36 TRIM3 LAPTM5 DELE1 ZZEF1 LGALS9B NCOA1 VSIG2 RILPL2 RHOG LRIG1 MYO5B KCTD12 MAP6 GRK6 CFAP70 NICN1 METTL21A PTK2B SNX1 TRANK1 TNFRSF1B MAOB CRBN CD300C
IL13RA1 SLC7A2 TMBIM6 FERMT3 ADHFE1 TIPE1 SYK PLEKHO2 ICOSLG SULT1A2 CBX7 CFAP107 WASHC4 AK9 ARHGAP30 MYO1F FAM90A16 RILP NPDC1 CD81 KRTAP10-12 FARS2 ITGAL ZNF483 NCOR2
DYNLRB2 CDH6 PPARG GIMAP6 FOXD4L1 ALOX5 WFIKKN1 TPK1 ARID1B MEIS1 ECHDC1 MAT2A SMN2 CSRNP1 WDR49 RBM5 PTTG1IP DKK2 FAM90A1 MIDN ALPK1 GFRA2 MPDU1 BHLHE40 TBC1D10C
MS4A7 LMO2 LILRA3 MICU1 USPL1 SIGIRR MYADM MYO9A ST8SIA1 FCN2 TCEAL1 DCPH1 STEAP4 PRMT8 GJC1 AMOTL2 PLEKHM2 APOL1 CAAP1 LRRC25 CCL2 FGFR4 SLC15A3 RAB27A TSPOAP1
PHPT1 EMCN KIR2DS4 CES1P1 SCIMP EMP3 BIN3 MIDEAS NFKB1 UGCG JAM2 CCDC32 NKG7 CAPS2 AKAP13 RNF130 NCOA7 MAFF TCF7L1 CORO2B CAV2 SERPINB1 CALM1 MTHFR EGR1
PDLIM7 LRRC8C DCAF8 FAM90A18 CD68 CLDN18 PPP1R9A TBC1D10A MYL9 MUSTN1 TPPP3 RNASEK MTMR6 LILRA5 FAM90A10 KCNH6 MTMR12 SLC35A4 EFCAB6 NOP53 IFT57 HSPB6 FCGR3A CXCL6 ANKRD44
NFKBIA KRTAP10-3 ATL1 GPM6A RBPMS2 HLA-DRB5 SULT1A1 APOL4 LILRA6 ATP6V1E1 TEKT1 SPI1 PLPP3 NIBAN1 PBX3 REEP5 HSD17B6 SLC30A7 BTG2 ANO6 BCL6 EDEM1 TRNAU1AP PDE2A SLC2A14
KRT85 PLXNA4 MLH1 RPS6KA1 TSPO2 KRTAP10-2 TNFSF12 PPP1R14A PPP1R15A SARM1 CYTIP

Study: PMC3203153
